# Cytotoxic T Cell - Placenta

Organism: Homo sapiens
Source: Enrichr library HuBMAP ASCTplusB augmented 2022
Set type: marker genes of a cell type
Resource: https://hubmapconsortium.github.io/ccf-asct-reporter/

Genes (102):
A2M, ACP3, ADGRD1, AIF1, AMY2B, ARL11, C1QA, C1QB, C1QC, C3AR1, CABP4, CD180, CD200R1, CD209, CD247, CD28, CD33, CD36, CD4, CD52, CD53, CD84, CD86, CD8A, CD93,
CMKLR1, CNTNAP2, CR1, CST7, CTSW, CYP2R1, EDA, ENPP2, FAM124B, FAM20A, FCGBP, FCGR1BP, FCGR3A, FGD2, FOLR2, FPR1, FPR2, GAB3, GATM, GIMAP1, GIMAP2, GIMAP5, GIMAP6, GIMAP8, GNLY,
GPR34, HAVCR2, HPGDS, IKZF1, IL12RB2, IL16, KCNJ5, LAIR1, LCK, LILRB4, LILRB5, LRMDA, LRRC25, LRRC4, MILR1, MPEG1, MS4A6A, MS4A7, NCKAP1L, NKG7, NPL, PCDH12, PECAM1, PTPRO, RASGRP4,
RCSD1, RNASE1, RNASE6, RP11-848G14.5, SELENOP, SHE, SIGLEC1, SIGLEC11, SIGLEC9, SLC9A9, SLCO2B1, SNX20, STAB1, SYK, TBXAS1, THBD, TIPE2, TLR1, TLR5, TLR7, TLR8, TMEM176B, TMEM273, TMIGD3, VSIG4,
WFDC1, ZNF366
